Relations of Homo sapiens PPFIA2 in curated interaction databases, through Pathway Commons

PPFIA2 interacts with BRK1 (BioGRID) [PMID 33961781]; CAST (HPRD) [PMID 12923177]; CDC5L (IntAct/BioGRID) [PMID 17043677, 31413325]; ERC2 (BIND/BioGRID) [PMID 12923177]; GIT1 (BIND/BioGRID/HPRD) [PMID 12629171, 12923177]; GRIA2 (HPRD) [PMID 11931740]; GRIA3 (HPRD) [PMID 11931740]; HNRNPL (BioGRID) [PMID 28611215]; ITSN1 (BioGRID) [PMID 22558309]; MAPT (IntAct) [PMID 35063084]; MTDH (BioGRID) [PMID 22199357]; PPFIA1 (BioGRID/HPRD) [PMID 9624153]; PPFIA3 (BioGRID/HPRD) [PMID 9624153]; PPFIBP1 (BioGRID/HPRD) [PMID 9624153]; PPFIBP2 (BioGRID/HPRD) [PMID 9624153]; PPP2CA (IntAct/BioGRID) [PMID 18782753]; PPP2R1A (IntAct/BioGRID) [PMID 18782753, 28330616]; PRKN (BioGRID) [PMID 35256949]; PTPRD (BioGRID/HPRD) [PMID 9624153]; PTPRF (BioGRID/HPRD) [PMID 9624153, 11931740]; PTPRS (BioGRID/HPRD) [PMID 9624153]; RNF123 (BioGRID) [PMID 29676528]; SETD6 (IntAct/BioGRID) [PMID 24981860]; SMARCA2 (IntAct/BioGRID) [PMID 21653829]; TRIM67 (BioGRID) [PMID 36215168].
PPFIA2 interacts with TSC1 (IntAct/BioGRID) [PMID 21653829]; WASF3 (HPRD) [PMID 12923177].